# RP11-488L18.10

Organism: Homo sapiens
Source: miEAA, NPInter mature

microRNAs (2):
hsa-miR-106a-3p, hsa-miR-340-5p
